GO term: XPC complex
Species: Canis lupus familiaris
Database: Gene Ontology annotations
Description: A nucleotide-excision repair complex that is involved in damage sensing during global genome nucleotide excision repair (GG-NER). It is part of the pre-incision (or initial recognition) complex bound to sites of DNA damage. In human, it is composed of XPC, RAD23B and CETN2.
Identifier: GO:0071942
Parent terms: is a nucleotide-excision repair complex
Aspect: cellular component
Evidence codes: IBA biological aspect of ancestor; IEA electronic annotation

Genes annotated directly (2):
- RAD23B (RAD23 homolog B, nucleotide excision repair protein): part of, IEA
- XPC (XPC complex subunit, DNA damage recognition and repair factor): part of, IBA; IEA
